Organism: Homo sapiens
Source: Enrichr library GO Biological Process 2026
Set type: genes annotated to a Gene Ontology biological process
Resource: http://www.geneontology.org/

Genes (22):
AMPD3, ENTPD4, HINT1, HPRT1, NT5C, NT5C1A, NT5C2, NT5DC4, NT5E, NT5M, NUDT10, NUDT11, NUDT18, NUDT3, NUDT4, NUDT4B, PDE2A, PDE4A, PDE9A, PNP, PRTFDC1, XDH

Gene list: Purine Ribonucleotide Catabolic Process (GO:0009154)
